pentose-phosphate shunt
Schizosaccharomyces pombe, Gene Ontology annotations

The metabolic process in which glucose-6-phosphate is oxidized to form carbon dioxide (CO2) and ribulose 5-phosphate, coupled to reduction of NADP+ to NADPH; ribulose 5-P then enters a series of reactions that can yield biosynthetic precursors (ribose-5-phosphate and erythrose-4-phosphate) and glycolytic intermediates (fructose-6-phosphate and glyceraldehyde-3-phosphate).

Identifier: GO:0006098
Synonyms: hexose monophosphate pathway; pentose phosphate pathway; pentose phosphate shunt; pentose-phosphate pathway
Parent terms: is a NADPH regeneration; is a glucose 6-phosphate metabolic process
Child terms with annotated genes: pentose-phosphate shunt, oxidative branch (6); pentose-phosphate shunt, non-oxidative branch (5)
Aspect: biological process
Evidence codes: IBA biological aspect of ancestor; IDA direct assay; IEA electronic annotation

Genes annotated directly (3):
- gnd1 (phosphogluconate dehydrogenase): involved in, IDA PMID:7840611; IEA
- idn1 (gluconokinase): involved in, IDA PMID:7840611
- tkt1 (transketolase): involved in, IBA; IEA

Genes annotated directly: involved in, IEA (7):
- SPOM_SPAC3C7.13C (glucose-6-phosphate 1-dehydrogenase)
- pgl1 (6-phosphogluconolactonase)
- gcd1 (glucose-6-phosphate 1-dehydrogenase)
- rpe1 (ribulose phosphate 3-epimerase)
- tal1 (transaldolase)
- rki1 (ribose 5-phosphate isomerase)
- zwf1 (glucose-6-phosphate 1-dehydrogenase)

Further genes annotated to more specific terms (1):
rbk1
